Organism: Drosophila melanogaster
Source: FlyBase phenotype annotations (phenotypic class, or the anatomical structure affected)

Genes whose perturbation gives this phenotype (1):
- Sema2a (Semaphorin 2a): Sema2a<hs.Tl> PMID:7758117

Phenotype: larval VL3/4 motor neuron of metathoracic neuromere
Larval VL3/4 motor neuron with its soma in the metathoracic neuromere. It crosses the segment boundary and innervates musculature in the abdominal 1 segment. It forms type Ib synapses to a muscle cell of abdominal 1 ventral longitudinal muscle 4 and a muscle cell of abdominal 1 ventral longitudinal muscle 3.
Identifier: FBbt:00002216
Synonyms: metathoracic MN6/7-Ib; metathoracic RP3 MN; metathoracic VL3/4 MN; T3 MN6/7-Ib; T3 RP3 MN; T3 VL3/4 MN
Parent terms: is a larval VL3/4 motor neuron; is a metathoracic neuron; is a larval A1-7-innervating VL3/4 motor neuron
